NCI-H322T
Homo sapiens, Harmonizome dataset Klijn et al., Nat. Biotechnol., 2015 Cell Line Gene Expression Profiles

cell line derived from lung (Klijn et al., Nat. Biotechnol., 2015)

Set type: cell line
Association: gene-cell line associations by differential expression of gene across cell lines
Measurement: gene expression by RNA-seq

High expression (881):
TIMM10, TIPIN, ZNF732, ABCA11P, SNAPC5, DHX35, TMX2, CC2D2A, PSMD11, ZCCHC4, AAGAB, RNASEH1, ANP32A, SACK1D, KIF23, TTI1, OAT, TTC27, RPL4, PHF20, WBP11, NFS1, SCAND1, IPO4, CEP250,
CPNE1, ZDHHC5, INTS14, ERGIC2, ZSCAN25, ALG10, TRAPPC12, LOC100506286, EIF6, DPP8, DHX15, RBM12, RBM39, ADORA2B, PDAP1, TRRAP, PNO1, TMX2-CTNND1, ERGIC3, ARPC1A, ZNF876P, PSMC3, ZNF609, ROMO1, UQCC1,
VKORC1L1, FLII, LDHB, CLP1, CTNND1, TYW1, CCDC91, DLG5-AS1, NHLRC2, DHX32, SMURF1, TNKS2-DT, PIGG, WDR43, LTBR, ATL3, MAP2K1, OAZ2, CLPX, PFN4, PDP1, LOC145694, TRIM16L, MED19, GTF3C2-AS1,
TRIP4, ACTR5, RPRD1B, FBXO22, FBXO22-AS1, SLC4A1AP, PTPMT1, DDX11-AS1, ARTN, MEAK7, ZNF655, BLOC1S4, C15orf62, MIR4775, EXOSC6, PSMA1, ACP7, ASXL2, GINS1, ZKSCAN5, ZWILCH, DCLRE1A, WBP11P1, ICE2, EDC3, MYH16,
MTFMT, ADGRA3, DPH6, STX18, MESD, ADRM1, GTF3C2, CTNNBL1, NOP14-AS1, PTCD1, NPTN, GTF2A2, C15orf61, BMAL2, OTUB1, CTBP1-DT, PIF1, SUN1, HACD3, LINC00174, EEF1AKMT2, LCLAT1, SENP8, UBXN2A, ANP32AP1,
DRAP1, LEKR1, GPN1, MPI, ADGRF3, CYP1B1, RBL1, ZNF721, SMAD3, CNBD2, CLN6, CLIP4, ARIH1, FEM1B, FRMD6-AS1, PKM, PIAS1, RNASEH1-DT, TOP1, CRCP, UTP6, RRP15, PSMA4, LCA5, YARS2,
TRAF2, IPO8, CENPA, BAIAP2L1, SUSD5, PFDN4, ZBED8L, ZNF419, HERPUD2, C11orf58, TPD52L2, MEIOC, RNF208, INTS1, LHPP, MRGBP, SPG21, SH2D3A, SNUPN, RABGEF1, ALDH3A2, NF1, PACSIN3, EMG1, ABHD16B,
AURKA, ZNF718, EFL1, H2BC17, SPATA31H1, DIS3L, MPV17, STAG3L4, DSN1, PSMB5, SLC30A6, CCNYL1, CBX6, THSD4, CLMB, ARFGAP2, MTHFS, PWWP2B, ZNF592, STRAP, ADPGK-AS1, TMEM248, COMMD8, PTPN9, SLC5A2,
NCOA6, JMJD4, GCSH, PMS2P4, FLJ41757, CD276, ATPAF2, PSMC1, GCLC, ST20-MTHFS, RUSF1, XKR9, PPCDC, IQCH-AS1, MRPL52, SAPCD2, PPP1R14B, OGFRP1, DDX47, AKAP10, CENPO, CTSC, BOP1, USP47, C11orf68,
MSX1, POLE4, EIPR1, STAP2, HTT, COX10, LOC100131132, COPB1, LOC100130093, LTBP2, ANP32CP, RBM12B-AS1, LCTL, SBDS, WNT9A, NDUFS4, NSD2, ENO1-AS1, TP53I3, LRRC56, LOC401068, GRPEL1, LAP3, MTMR2, PUS7L,
NETO2, OIP5, PANK3, AJM1, ARPC1B, LOC100129484, LOC257396, KLHL5, CPSF2, NDRG3, CHLSN, TUBGCP5, IQANK1, SNORD18B, DNAAF5, GCFC2, XTBD1, PKP2, ME1, ATL2, CUX1, KARS1, BIRC6, BBS4, TVP23B,
CTBP1-AS, TRMT61B, CAMKMT, TACC3, HP11026, SMC5-DT, DLGAP1-AS2, LINC01465, ADAM17, FTH1P3, BCCIP, LOC100131373, MIR423, ITCH, CCDC86, DLG2, KLHL42, LOC100287896, LOC100128979, APOBEC3C, MRFAP1L1, MRPL53, RPS6KA4, AGO2, SLC2A12,
BUD31, PTRHD1, UFD1, PRKCH, CSNK1G1, RAB5IF, RPEL1, USP2-AS1, FBXL22, CHEK1, NPR3, SLC20A2, GET4, AAR2, THAP10, PKD1L2, TGIF2-RAB5IF, LMTK2, BCL7B, NOL10, PDCD7, SNORD16, PDF, LOC100506596, MANBAL,
ZBED11, C10orf88, SIN3A, FZD7, BNIP2, LOC493754, ASB7, ALDH1A3, SLAIN2, EMC9, ALOXE3, PSMC6, CAPN2, NOP14, ADAP1, CHRNA5, SNRPA1, TRPC4AP, HOMER1, HIPK3, GALNT7, PAXX, HTATSF1P2, COPS3, CRPPA,
WDR73, PPIB, DDX11, KBTBD4, TMEM223, FBXW5, CORIN, CFAP418, MIR943, CCT4, KCMF1, SFXN4, HNRNPA2B1, MRPL49, TMEM184A, SLC30A3, MAN1B1-DT, DRG2, STX18-AS1, PALS2, FBXL14, PIPSL, NTN1, CLMN, SLC2A4RG,
SLC35F2, TMEM128, RNF26, ZGPAT, MISO1, BCL2L13, EIF3B, CTBP1, FKBP2, PHACTR2, TRIM16, MRPL1, MORF4L1, IQCH, LOC100506325, ATMIN, PRMT2IP, MIR3610, ARMC5, MCTS2, SELENOI, EEF1E1, TM9SF1, CTNNBIP1, MAP2K3,
BRAT1, ARRDC1, RHNO1, BABAM2-AS1, CIBAR1, RAB28, NFXL1, LIPT2, TLCD1, DPH7, FAM228B, RBAK-RBAKDN, EHBP1, ZSWIM7, FAM217B, PEMT, NEK2, INTS13, LOC399900, TMEM203, LINC01521, SNX22, ZNF394, PSPC1, NIP7,
DPY30, ADCK1, FLVCR1-DT, LOC399815, ZNF850, HSF2BP, RALGAPA1, LOC100506753, ZNF624, RGS20, ETFA, RALGAPB, MRPL19, PUF60, TIRAP, RASGRF2, PSMB6, SACK1G, MRM2, ZNF252P-AS1, FGFR1OP2, ADPGK, ACOT2, BCAR1, TTC19,
LOC100132240, ICMT-DT, GAN, COG4, QTMAN, STAU1, PRH1-PRR4, TMEM11, CSE1L, ZNHIT2, CAD, NANP, MAEA, B3GNT2, RBM20, PPP2R3C, SLC9A7, CKAP5, MIR4761, ZNF593, BOD1L1, LRP12, FAM204A, FTCDNL1, IDS,
LAMA5, SCAMP2, MRTO4, TUBB4B, IMP3, HARBI1, LYPLAL1, PTK2, ACOX3, LOC100130746, TOR4A, RNF224, ECE2, LINC00667, ADAM19, MAN2C1, CALML4, TNRC18, PEDS1-UBE2V1, SLC5A10, INO80, PSTK, BAD, FBXL18, C12orf60,
CCT3, PRSS27, COMT, LOC100132215, DHODH, EIF4G1, METTL21A, SPAG1, ZNF408, ARFGEF2, PGAP6, PCNX2, COMMD4, ZNF267, RPLP1, C9orf43, JMJD1C-AS1, AEBP2, PHKB, FUT8-AS1, TMEM17, PRDM10-DT, AMN1, FBXL5, LOC389247,
DDX27, MRFAP1, AIFM2, MTCH2, SNAP47, H2AJ, LOC100289097, BABAM2, LINC00235, SFMBT1, SEPTIN7, MST1R, UCHL3, ATE1, UBE2V1, TWF1, SLC7A11, TMED10P1, SPA17, EIF5AL1, GUF1, PSMA7, AZIN1, ADCY3, MPZL3,
LOC100129361, ANLN, CYP51A1-AS1, AP4S1, TLNRD1, CCT6A, DUSP12, CDCA3, E2F6, ADAT1, ZMYND19, CENPBD1P, C11orf65, MTFP1, OSGIN1, SNORA14B, ZNF578, ITSN2, MED28, ALKBH8, ERO1A, PORCN, CGAS, CCDC121, SDC1,
MIR2110, HDGFL3, NUCLEOLIN, PRMT3, NELFA, FBXO27, CATSPERZ, FAM86C1P, CCT2, KCNMB4, ATRAID, LOC100630918, EDF1, SCRN1, METTL1, STARD3NL, LINC00471, TASOR, GLIDR, PLEC, CUL5, ANXA2, KIF21A, ANXA2P2, CDC73,
LPP-AS2, ANP32A-IT1, BANF1, GPATCH4, PTGDR2, DERA, SNORD18C, PAQR7, RNF4, PIK3C2A, DLG5, PSMD7, SYNE4, MYO9A, EIF5, ACOT1, TGFBR3L, IL17RD, C17orf75, POMK, PYCR3, HOMER3, PLEKHA5, LOC642423, SLC33A2,
SLC16A14, LOC100131262, MIR4690, SNHG11, RRM2, CTRL, PRPSAP2, ZNF286A, LOC728975, EARS2, UQCC3, CYCS, FZD6, RABGGTA, PPCS, ANO1, LOC644794, GLRX3, TLR6, CYP1A1, LINC02901, CMAS, EI24, MRPS35, CDC45,
SLC9B1, FAM86EP, TMEM126A, FBXO28, PRSS36, SNX18, XPA, TMEM40, MED9, LOC100132287, MIR937, PPP4R1, PI4K2B, MRPL11, LIPH, PSMA6, METTL18, DHRS7B, NOP9, MIR4292, B9D1, LOC441242, CCDC122, DNM1L, UROS,
LGALS8-AS1, MBOAT2, LOC100652972, MAD1L1, RAB11A, RCC1, SRC, EHMT1, LOC646021, NCAPD3, CYC1, ZNF512B, ZNF853, PLK4, PAPOLA, TATDN1, TIMM9, SNX8, DPY19L1, APLP2, ANAPC4, TSC22D1-AS1, DMAC2L, KATNBL1P6, LRRIQ3,
RAD54B, KIAA0319, SMC3, ARFRP1, SMCR8, DVL1, G2E3, ZNF35, GPHN, FER1L4, TMEM170A, RAB10, ZNRF2P1, MAP3K14, TAF1A, HEXA, ACBD6, DTD2, OTUD6B-AS1, FLJ13224, KAT8, LRRC8E, GOLGA2P7, SCAPER, LANCL2,
MTRF1L, SNORD67, SLC7A11-AS1, COMMD1, FXYD5, SPECC1, SERPINF2, IFRD2, STK3, HAUS3, HSPA4L, FAR1, S100A16, WDR20, CATSPER1, DPY19L4, UBL7-DT, UQCC2, COMMD10, KRIT1, RAI1, PEX13, SMYD5, DUS3L, TBPL1,
ZNF141, SH3GL1, RBM12B, THUMPD2, CYRIB, WDR4, SNX14, NPM1, EXPH5, LOC374443, MATCAP2, ATAD2B, ZPR1, TRMT112, LOC100130428, CMTM6, NUDT1, TRMT44, NOL3, CYP27B1, CDCA5, TVP23C, SCARNA22, PPP4R3B, CHAC2,
XRCC3, HMGA1, EGLN3, TXNRD2, EIF2B4, TMED3, LTA4H, TAS2R20, PPL, ATIC, KEAP1, RBM4B, STK40, THADA, RSRC1, NFU1, GALNT6, BTBD10, DENND4A, DGKH, DARS2, ENTPD6, MARVELD3, CSTF1, RCE1,
CAMK2N2, SCFD1, CENPN, RPN2, NSUN2, NR2F6, ASL, LOC440300, TET3, SLBP, TMEM14B, ZNF695, RMDN2, EIF5A, TOP1P1, ARAP2, IGFBP4, FECH, RHPN1-AS1, ZBTB37, USP3-AS1, TNIP2, CISD2, GTPBP8, MT2A,
GALE, SNORA71A, NCOR1, EZR, AUP1, ZSWIM1, TRUB1, ISCA2, ZW10, LOC730081, PIGV, HTATIP2, SBNO2, ACTRT3, SWSAP1, PRICKLE1, RPS19BP1, RBM14-RBM4, MCMBP, TTC7A, COX5A, MGC72080, SRFBP1, ADK, ZNF281,
KBTBD3, URB1-DT, ARIH2OS, PFN1, CIAO2A, LAMB3, WDR31, UBE2Q2, XPNPEP1, RAD21-AS1, YBX3P1, EML5, VTI1A, CYFIP1, LOC100134368, TCF7L2, CCDC85B, TXNRD1, SETD6, NCOA3, LAMA3, NCAPG, LAMC2, PNPT1, DNAJC5,
LSMEM2, ZNF702P, SLC16A13, PSME4, ABHD17C

Low expression (699):
LOC100130705, MYSM1, PNPLA8, GCC1, GHDC, CBLL1, KCTD17, FAM185A, LSM8, CNPY4, OSBP, ATP11C, LPIN3, ZNF3, UBN2, CD320, FAM227B, NRSN2-AS1, SND1, PTPRA, ZKSCAN1, KMT2E, SMARCA4, STMP1, ST6GALNAC4,
ATP6V1F, ACTR1A, PIM2, RBM23, N4BP2L1, ACACB, GSTK1, GPD1, MIR4685, NR4A2, C12orf75, LUC7L2, MKRN1, ABCB8, FLT3LG, TMEM120A, YWHAG, COG5, RNR2, CALCOCO1, MLLT3, PATL1, POLR2J2, USP8, MGC27345,
MARCKSL1, CD4, SRPK2, SIRT2, TBC1D20, PARP11, UPK3BL1, MRPL16, ARF5, LENG9, PLCD1, PMPCB, ATAT1, NICN1, DPY19L3, ZNF22-AS1, PIERCE2, CYP3A7, ZFYVE27, LOC100049716, KRABD3, CNOT4, VPS16, IVD, MAP3K12,
CCDC34, TAPBPL, C20orf96, MTPN, LUZP6, ARPP19, ZNF398, NRAS, KCP, ZNF483, CASP2, OPN1SW, SLC26A5, FCHSD1, ABTB1, SEMA4G, TSPAN31, SECISBP2L, NAPEPLD, BLOC1S6, RNF111, CALCOCO2, HBP1, KLHDC10, LOC100289561,
POLR2J3, SPEF1, HPS1, SAMTOR, ZNF22, NDUFB2, LYSMD1, FIS1, WDTC1, MIR616, FOCAD, CCDC74A, HAPLN3, PABIR2, ZNF282, DNAH10, CUL1, DMTF1, SRI, AGAP11, DNAH7, ZNF343, UBB, FABP3, QPCTL,
ACTR3C, SEC16B, GNRH2, LETM2, TAF6, DLD, DUSP2, BDH2, TRIM24, TM9SF4, EGFL8, EXOC4, SUFU, DNM1P35, LINC00539, ACADS, LOC283887, DCAF7, NUB1, GRN, KMT2C, ZNF546, REEP2, CCDC28A, RABAC1,
PSMB8, NSD3, MMEL1, KLF13, SLF2, GTPBP10, TTLL3, FUZ, SCP2, SOX12, ZNHIT1, STX1B, MKLN1, GRAMD1A, AP4M1, QRICH2, LOC100630923, NPAS1, GNAI2, CDK5, RPS6KL1, NUCB1, TXNIP, SULT1A2, CAPZA2,
LINC00324, SEC61A2, SLC35C1, ACRBP, LDB1, MMP11, NRSN2, CYBC1, CYP3A5, OGA, FASTKD5, PRXL2B, CCDC28B, RNF144A, BCAS3, HNRNPA3, ARID1B, TMEM8B, YPEL3, UBE3C, GSDMD, CACNB3, RND2, RPL28, THEMIS2,
RINT1, SLC27A3, PRDM4, TRAF5, PXMP4, GP6, TRIM4, APOBEC3A, MAPK8IP1, ECHDC1, MPP1, TRIM26, ZC3HAV1, CHCHD3, RBM33, MEPCE, ZNF277, PRRT2, PRKRIP1, AP2A1, STAG3L2, TIA1, COPG2, CD27-AS1, ERGIC1,
FCER1G, TREX1, MAPDA, LZTS3, IL10RB-DT, FBH1, BBOF1, ARID3C, MTRNR2L8, CASP10, REPIN1, GNB2, IDH3B, POLR2J, RAB13, LOC202181, RNF41, BTN3A3, KAZALD1, SPACDR, MOSPD3, OSCAR, RALGDS, STAT6, CD37,
TMEM140, PLEKHA4, DNAAF4-CCPG1, CLDND2, TNPO3, EZH2, SLC25A28, MTURN, PRAF2, MTMR7, SCARB1, PFKM, DNAJC12, LARP4B, LHB, MAST3, ADIRF, BUD23, SLC35B4, RFX5, DNAJC2, SULT1A1, GALK2, LPXN, ASIC3,
FHIT, HP1BP3, SELENOM, SEPTIN4, SSBP3, LRRC34, TMEM60, ALKBH4, PLA2G6, CES3, DUSP1, WDR37, GBF1, LEAP2, ARHGEF25, GABPB1-IT1, MX1, IFI6, SLU7, CPQ, HSD17B8, LOC100507412, KLHL35, TNFRSF14, NDUFA5,
ARMH3, PMM1, RSL24D1, CD27, YPEL2, KATNAL2, AGPAT1, CSNK2A1, CCDC136, SEC61A1, DHX58, LSM1, SPATC1L, RHEB, ZNF596, CCPG1, BORCS7-ASMT, PPIP5K1, LOC728743, HCG11, ZNF275, ALDH18A1, ZNF212, KLHL9, KIAA0930,
VAT1, SLC25A40, TP53TG1, TCF12, GOT1, PARP10, SYPL1, GDI2, SARAF, RBBP4, MALAT1, CCDC14, SNPH, CDK19, PRR29, COLQ, CREB3L2, MTMR9, SLC12A9, DDX60L, TRAPPC14, COPS2, PROCR, CDIPTOSP, NCKAP5L,
STX2, TSC22D4, POM121C, RAB24, SLC25A14, KCNH4, POP7, CCDC90B, LOC100130157, IMPDH1, BCO2, INPP5K, PLIN2, CYB5R1, ING4, TBC1D10B, PARVB, ZNF746, SAP30L, ORC5, NSUN5P1, UTP18, PGM5P2, ZBTB21, BTN3A1,
RBFOX3, TFDP2, LOC100129148, CFB, RELL2, PLEKHB1, SYNC, ZFP69, ASPHD1, PTMS, ERICH1, TTL, ERP44, TMEM243, MR1, GPX1, CHRNB1, SPOP, TAF1D, SH2B2, AGAP3, TMEM106A, USP36, EBF4, VPS39,
LUC7L3, GSTZ1, FKBP7, EPOR, MYH3, ZFP91, ABCB6, LEO1, ATP5MF, MAP3K3, WDR91, ZNF785, MT-ND6, GET1, GEM, DNAAF4, MRPS33, AANAT, LY75-CD302, RSRP1, LRRC17, GLMP, MIR4658, PODXL2, MDH2,
ZNF800, OPTN, STAT5A, KMT2E-AS1, CD302, KCNJ5-AS1, MGRN1, MEGF9, AGK, NAPB, TMPRSS6, SNHG6, PEBP1, MVP, PEX6, TCN2, MIR4712, PAXIP1-AS2, SSR4, CLIC4, PARP3, CUL3, MT-TE, TRIM35, MAP4,
KLF6, TNFRSF10C, OSBPL7, NUDT5, C6orf89, ABCC5, RAB3A, RBM17, MAGED2, HIF1AN, PLCB2, ACTL10, RIMS3, TNKS, MAPK6, RAB27A, KLHL3, GIGYF1, RAB36, ORC2, IRF7, ACTMAP, FBXO25, RPS4X, TEAD2,
CCDC25, L3MBTL1, CAMTA1, IFI35, DIXDC1, ATP6V0A1, LOC100653247, LIMS2, MPC1, GIPR, RHBDD2, LPCAT1, C1R, EID1, BBLN, CAT, THBS2, ZNF792, ZBTB47, SMC6, FTCD, ID2, TMUB2, RPL38, FCGRT,
MMUT, MT-TG, SLC7A8, PLPBP, SEMA3B, CS, LINC01000, MMP19, SMPD1, ZNF747, ERLIN2, CSRP1, TAGLN, ATP5MK, RECQL5, TPP1, NDUFB2-AS1, MRPS26, PPIEL, TNRC6C, RCAN1, GAS5, POT1, ID2-AS1, GTF2I,
NAPA, PNCK, CEP152, ADGRA2, TMEM94, VKORC1, SAMD9L, SBSPON, HECTD3, PPARA, ACOX1, SLC8A2, SYNGAP1, THRA, LDLRAD4, RPL13A, P2RX5, EIF4EBP3, CBFA2T2, RSBN1L, USP27X-DT, PAIP2, ALDH6A1, GSTP1, CIART,
EIF1AX, MEX3B, NIPAL3, CTSF, POR, ARHGAP17, COPS7B, IFI27L2, NASP, SHFL, MT-ND5, IQUB, LANCL1, ZMIZ1, DCAKD, LIN37, LINC01003, PTPRG, ZNF714, PPT2-EGFL8, DCP1B, POLR2M, PNRC2, LMBR1, CAMLG,
PHTF2, MECP2, SEC31B, CYP2S1, PSMF1, MTMR4, GMCL1, COX15, BCAM, HSPA12B, ZC3HC1, LOC100507002, LRRC37A3, LINC01530, NAB2, COX5B, ATF7, RASSF4, LY6G5C, MLEC, CALU, SMARCC2, EP400P1, PINK1, LOC100506459,
SARS1, ZNF777, SAP130, THOC2, LAMTOR4, ZSCAN21, PTDSS2, AMDHD1, METTL2B, LOC100506990, UBOX5, SSC4D, EFCAB10, ALAD, CLDN15, ARMH1, LINC00957, TTYH2, RETREG2, KLHDC8B, ETV7, TNFRSF1B, GRINA, KCNIP2-AS1, ZNF428,
MT-CO1, LOC100507395, SHF, TMUB1, DNAJB9, PDZD7, RETSAT, NUP205, AACS, S100A6, ORAI2, SNORA8, PLXNB3, RPL10, LSMEM1, MRPL43, NLRC5, APPBP2, STK35, AHCYL2, SRRM5, APOLD1, PPM1N, GAL3ST4, ARSA,
GSTA4, FAM8A1, CHCHD5, CCDC71L, NIPSNAP3B, DPCD, C1QTNF3-AMACR, ENTPD7, FKBP1A, INPP5J, PPP4R1L, CAMK2A, SWT1, PPIL3, RMC1, DEF6, ATP6V1B2, SDHAP3, GNB5, UBQLN2, NR4A1, SH2B1, HPS6, CDIPT, KDM7A,
HLA-L, SNHG32, PRKAB1, MYD88, RPS6KA2, ZFYVE1, MT-ATP8, PPIP5K2, TMEM35B, NOL4L, STRIP2, GCSHP3, GMPR, PDZK1, ITIH4, NATD1, CLEC16A, ATP8B2, NARF-IT1, FNDC5, ACLY, SARNP, LOC100506548, P3H1
